Organism: Homo sapiens
Source: Harmonizome dataset NURSA Protein Complexes
Set type: protein complex
Association: protein-protein complex associations by identification of protein in complex recovered using IP-MS
Measurement: protein complex by immuno-precipitation followed by mass spectrometry

Genes (300):
ACLY, ACTA1, ACTB, ACTC1, ACTL6A, ACTN3, ACTN4, AHNAK, ALDOA, ALYREF, ANLN, ANP32A, ANXA1, ANXA2, ANXA5, API5, ARHGDIA, ATXN2L, AURKA, AURKC, B3GLCT, BEND3, BSN, BUB3, CALR,
CBR1, CCAR2, CCT4, CCT8, CEP170, CFAP20, CHERP, CKAP5, CLASP2, CLCF1, CLIC1, CLTC, CNOT1, CNOT12, COPZ1, CPS1, CPSF7, CSRP1, DDB1, DDX17, DDX21, DDX39A, DDX5, DHX15, DHX9,
DIDO1, DLAT, DOCK5, DSP, DYNC1H1, EEF1A1, EEF1A2, EEF1D, EEF1G, EEF2, EFHD2, EFTUD2, EIF2S1, EIF4A2, EIF4A3, EIF4B, EIF4H, ELAVL1, ELMO2, ELMO3, ENO1, ENO3, EP400, EPRS1, ERP29,
EWSR1, FASN, FEN1, FLNA, FLNB, FLYWCH2, FTH1, FTL, FUBP1, FUS, GAPDH, GARS1, GATAD2B, GGCT, GPI, GTF2I, H1-1, H2AC8, HCFC1, HDGF, HMGB1, HNRNPA1, HNRNPA2B1, HNRNPAB, HNRNPD,
HNRNPF, HNRNPH2, HNRNPK, HNRNPM, HNRNPR, HNRNPU, HRNR, HSP90AA1, HSP90AB1, HSP90B1, HSPA1B, HSPA1L, HSPA2, HSPA4, HSPA5, HSPA6, HSPA8, HSPA9, HSPB1, IQGAP1, JPT2, KARS1, KCNQ5, KHDRBS1, KHSRP,
KPNB1, LARS1, LDHA, LDHB, LGALS3, LMNA, LOC100130283, LSM12, LYZ, MAP2K2, MAP4, MARF1, MARS1, MAT2A, MATR3, MOB1A, MTA2, MYH14, MYH7, MYH9, MYL6, MYO3B, NACA, NAP1L1, NDRG1,
NFAT5, NNMT, NONO, NPM1, NUCLEOLIN, NUDT21, NUDT5, NUFIP2, NUMA1, NUP153, OLA1, P4HB, PAICS, PARP1, PBRM1, PCBP1, PCBP2, PCNA, PDCD10, PDIA6, PEBP1, PGAM1, PGK1, PHGDH, PKM,
PPP6C, PPP6R3, PRDX1, PRDX2, PRDX6, PRKDC, PRPF19, PSMA8, PSMB1, PSMB5, PSMB6, PTBP1, PTGR1, PUF60, RAB7A, RACGAP1, RAN, RANBP1, RBBP4, RBBP7, RBM14, RBM25, RBMXL1, RFC2, RFC4,
RIF1, RPA1, RPL10A, RPL11, RPL18, RPL21, RPL22, RPL23A, RPL35, RPL7, RPL7A, RPL8, RPLP0, RPLP1, RPLP2, RPRD2, RPS13, RPS14, RPS16, RPS27A, RPS3, RPS4X, RPS4Y1, RPS7, RPS8,
RPS9, RPSA, RUVBL1, RUVBL2, S100A7, SARNP, SEPTIN2, SEPTIN9, SET, SF3A1, SF3A3, SF3B1, SF3B2, SF3B3, SFPQ, SMARCA4, SMARCA5, SMARCB1, SMARCC2, SMARCE1, SMC1A, SMC3, SNRNP200, SNRNP40, SNRPA,
SNRPA1, SNRPB2, SNRPD3, SNRPE, SPTAN1, SRP14, SRRM2, ST13, STAT5A, STAT5B, STIP1, TAF6, TAGLN2, TALDO1, TARDBP, TARS1, TCOF1, TKT, TNPO2, TOP2A, TOP2B, TPD52L2, TPI1, TPM4, TPR,
TPX2, TRIM28, TRIP13, TUBA1B, TUBA1C, TUBA3E, TUBA4A, TUBB, TUBB2A, TUBB3, TUBB4B, TUBB6, TUBB7P, TXN, U2SURP, UBA1, UBE2K, UBR5, VIM, XRCC6, YWHAB, YWHAE, YWHAG, YWHAQ, YWHAZ

Set: BL333 (AURKA)
